Organism: Mus musculus
Source: Gene Ontology annotations
Aspect: biological process
Evidence codes: IEA electronic annotation; ISO sequence orthology

Genes annotated directly (1):
- Mia3 (MIA SH3 domain ER export factor 3): involved in, ISO

Genes annotated directly: involved in, IEA; ISO (5):
- Adtrp (androgen dependent TFPI regulating protein)
- Akt1 (Akt serine/threonine kinase 1)
- Ass1 (argininosuccinate synthetase 1)
- Ppara (peroxisome proliferator activated receptor alpha)
- Wnk1 (WNK lysine deficient protein kinase 1)

Further genes annotated to more specific terms (155):
Adam8, Adora2a, Anxa1, Arg1, Arg2, Ascl2, Bcl6, Bmp4, Btla, Btn2a2, Casp3, Cbfb, Cbl, Cblb, Ccl21a, Ccl21b, Ccl25, Ccl28, Cd24a, Cd274, Cd276, Cd300a, Cd44, Cd69, Cd74,
Cd80, Cd86, Cdkn2a, Ceacam1, Cebpb, Clec4g, Crtam, Csk, Ctla4, Ctsg, Cxcl12, Dapl1, Dlg1, Dlg5, Dtx1, Dusp22, Dusp3, Erbb2, Fbxo38, Fgl1, Fgl2, Foxj1, Foxp3, Fyn, Gimap3,
Gimap5, Gli3, Glmn, Gnrh1, Gpnmb, Gstp1, H2-Aa, Havcr2, Hfe, Hlx, Hmgb1, Hspb1, Ido1, Ifnb1, Ihh, Il2, Il20rb, Il2ra, Il4, Il4i1, Il4ra, Ildr2, Irf1, Itch, Jak3,
Klf4, Klhl22, Lag3, Laptm5, Lax1, Lgals1, Lgals3, Lgals9, Loxl3, Lrrc32, Mad1l1, Mapk3, Marchf7, Mdk, Ndfip1, Nfkbid, Nrarp, Pag1, Pawr, Pdcd1, Pdcd1lg2, Pde5a, Peli1, Pf4, Pla2g2d,
Pla2g2f, Pla2g5, Prdx2, Prkaa1, Prkar1a, Prnp, Ptpn11, Ptpn2, Ptpn22, Ptpn6, Rag2, Rc3h1, Rc3h2, Ripor2, Runx1, Runx3, Scgb1a1, Scrib, Sdc4, Sell, Sftpd, Shh, Skint2, Slc4a2, Slfn1,
Smad7, Socs1, Socs5, Socs6, Spn, Stat5a, Tarm1, Tbx21, Tgfb1, Tigit, Tmem131l, Tnfaip8l2, Tnfrsf14, Tnfrsf21, Tnfsf18, Tnfsf4, Twsg1, Ufl1, Usp5, Vsig4, Vsir, Vtcn1, Xcl1, Ywhag, Zbtb7b,
Zc3h12a, Zc3h12d, Zc3h8, Zfp35, Zfp608

GO term: negative regulation of leukocyte cell-cell adhesion
Any process that stops, prevents or reduces the frequency, rate or extent of leukocyte cell-cell adhesion.
Identifier: GO:1903038
Synonyms: down regulation of leukocyte adhesion; down regulation of leukocyte cell adhesion; down regulation of leukocyte cell-cell adhesion; down-regulation of leukocyte adhesion; down-regulation of leukocyte cell adhesion; down-regulation of leukocyte cell-cell adhesion
Parent terms: is a negative regulation of cell-cell adhesion; is a regulation of leukocyte cell-cell adhesion
Regulates: negatively regulates leukocyte cell-cell adhesion
Child terms with annotated genes: negative regulation of T cell activation (146); negative regulation of leukocyte adhesion to vascular endothelial cell (7); negative regulation of thymocyte aggregation (1); negative regulation of neutrophil aggregation (1)
